gga-miR-135b
Gallus gallus, miRDB v6.0

Method: targets predicted by MirTarget, scored from 50 to 100; a score above 80 is most likely real

Predicted targets, score 80 to 90 (103):
ABCG8, ACPP, ADAMTS1, ADCYAP1, ADGRA2, AKAP1, ARHGAP11B, ATP5S, B4GALT5, BTBD10, CABLES1, CACNA1D, CADM3, CAMK1G, CDKL5, CEP170, CEP85L, CERS5, CHAF1B, CLVS2, CNGA3, CWF19L2, DAAM2, DCUN1D4, DPF1,
EPRS, ESRP2, EXOC5, FCHO2, FOXN2, FZD4, GDPD4, GLI2, GLYCTK, GSK3A, HDAC9, IPMK, KAT6B, KCNJ6, KLF5, LANCL3, LDB2, LRRN1, MAK, MAN1A1, MAN2A1, MAPK10, MAPRE2, MLF1, MTMR12,
MTSS1, MYEF2, NAALADL2, NCOA2, NFATC1, NUDT4, NUFIP2, NUP153, OSBPL2, PARN, PCYT1B, PEDS1, PGGT1B, PITPNC1, PNAT3, PPARA, PPP2R2C, PPTC7, PRDM16, PRPS2, RASGRP3, RECQL5, RETREG3, RIMS2, RIT2,
SDCBP, SDK1, SEC14L1, SEC22C, SETD7, SH3PXD2A, SLC4A8, SLC8A1, SLITRK6, SPRTN, SPTB, SRD5A1, STMN4, SYT1, TAF4, TASLL2, TMEM27, TOLLIP, TPK1, TRMT1L, TRPC6, UBFD1, ZBTB46, ZNF131, ZNF518A,
ZNF654, ZNF706, ZRANB2

Predicted targets, score 90 to 100 (74):
- RGL1 (ral guanine nucleotide dissociation stimulator like 1)
- GAS7 (growth arrest specific 7)
- FOXO1 (forkhead box O1)
- WAPL (WAPL cohesin release factor)
- CPLX1 (complexin 1)
- NR3C2 (nuclear receptor subfamily 3 group C member 2)
- NTNG1 (netrin G1)
- PDP1 (pyruvate dehyrogenase phosphatase catalytic subunit 1)
- KCTD21 (potassium channel tetramerization domain containing 21)
- ATG14 (autophagy related 14)
- ZNF385B (zinc finger protein 385B)
- USP15 (ubiquitin specific peptidase 15)
- C2CD2 (C2 calcium dependent domain containing 2)
- SLITRK4 (SLIT and NTRK like family member 4)
- COL5A1 (collagen type V alpha 1 chain)
- C6orf120 (C6orf120 homolog)
- ROCK2 (Rho associated coiled-coil containing protein kinase 2)
- TBXT (T-box transcription factor T)
- TMPRSS2 (transmembrane serine protease 2)
- ELOVL6 (ELOVL fatty acid elongase 6)
- G2E3 (G2/M-phase specific E3 ubiquitin protein ligase)
- NDUFB9 (NADH:ubiquinone oxidoreductase subunit B9)
- LATS2 (large tumor suppressor kinase 2)
- SLCO5A1 (solute carrier organic anion transporter family member 5A1)
- NBEA (neurobeachin)
- SNX16 (sorting nexin 16)
- STRBP (spermatid perinuclear RNA binding protein)
- TNPO1 (transportin 1)
- ZFAT (zinc finger and AT-hook domain containing)
- SMC2 (structural maintenance of chromosomes 2)
- EMC2 (ER membrane protein complex subunit 2)
- HS1BP3 (HCLS1 binding protein 3)
- ARHGAP6 (Rho GTPase activating protein 6)
- SLC30A4 (solute carrier family 30 member 4)
- FGB (fibrinogen beta chain)
- ST8SIA5 (ST8 alpha-N-acetyl-neuraminide alpha-2,8-sialyltransferase 5)
- CPLX2 (complexin 2)
- DDX3X (DEAD-box helicase 3X)
- CDYL2 (chromodomain Y-like 2)
- VLDLR (very low density lipoprotein receptor)
- MAN1C1 (mannosidase, alpha, class 1C, member 1)
- RNF151 (ring finger protein 151)
- YWHAG (tyrosine 3-monooxygenase/tryptophan 5-monooxygenase activation protein gamma)
- TSPAN12 (tetraspanin 12)
- PPP6R3 (protein phosphatase 6 regulatory subunit 3)
- INO80D (INO80 complex subunit D)
- TGFBI (transforming growth factor beta induced)
- SDC1 (syndecan 1)
- FOXN3 (forkhead box N3)
- ARNTL (aryl hydrocarbon receptor nuclear translocator like)
- UHRF1 (ubiquitin like with PHD and ring finger domains 1)
- GPR180 (G protein-coupled receptor 180)
- PRR16 (proline rich 16)
- BACH1 (BTB domain and CNC homolog 1)
- GGNBP2 (gametogenetin binding protein 2)
- BCL9L (BCL9 like)
- SLC16A1 (solute carrier family 16 member 1)
- TCF7L2 (transcription factor 7-like 2 (T-cell specific, HMG-box))
- DLG2 (discs large MAGUK scaffold protein 2)
- CHD1 (chromodomain helicase DNA binding protein 1Z)
- ANO1 (anoctamin 1)
- ZCCHC24 (zinc finger CCHC-type containing 24)
- PPM1E (protein phosphatase, Mg2+/Mn2+ dependent 1E)
- DNAJC16 (DnaJ heat shock protein family (Hsp40) member C16)
- KDM7A (lysine demethylase 7A)
- ST13 (ST13 Hsp70 interacting protein)
- UBOX5 (U-box domain containing 5)
- KLF4 (Kruppel like factor 4)
- PPP2R5C (protein phosphatase 2 regulatory subunit B'gamma)
- ACTR3B (ARP3 actin related protein 3 homolog B)
- CCSAP (centriole, cilia and spindle associated protein)
- SYT2 (synaptotagmin 2)
- GRID2 (glutamate ionotropic receptor delta type subunit 2)
- ENTPD4 (ectonucleoside triphosphate diphosphohydrolase 4)

Transcript models since retired from RefSeq, score 80 or more (116):
- XM_001233410
- XM_001234176
- XM_003640904
- XM_003642995
- XM_004935380
- XM_004938345
- XM_004938762
- XM_004938815
- XM_004939071
- XM_004939658
- XM_004941529
- XM_004942683
- XM_004942684
- XM_004942685
- XM_004942686
- XM_004942692
- XM_004949031
- XM_004949280
- XM_004949281
- XM_004949282
- XM_004949283
- XM_004949285
- XM_004949286
- XM_015273666
- XM_015274682
- XM_015275904
- XM_015276099
- XM_015276101
- XM_015279318
- XM_015279424
- XM_015280086
- XM_015280443
- XM_015280444
- XM_015280445
- XM_015280446
- XM_015280448
- XM_015280450
- XM_015281232
- XM_015282378
- XM_015282793
- XM_015282794
- XM_015282931
- XM_015282932
- XM_015283011
- XM_015283378
- XM_015283438
- XM_015283439
- XM_015283441
- XM_015283442
- XM_015283443
- XM_015283444
- XM_015283445
- XM_015283446
- XM_015283447
- XM_015283448
- XM_015283449
- XM_015283450
- XM_015283801
- XM_015283803
- XM_015283835
- XM_015284226
- XM_015284568
- XM_015284574
- XM_015284580
- XM_015285126
- XM_015285145
- XM_015285518
- XM_015285519
- XM_015286031
- XM_015286330
- XM_015286331
- XM_015286333
- XM_015286335
- XM_015286779
- XM_015286784
- XM_015286785
- XM_015286869
- XM_015286870
- XM_015286871
- XM_015287364
- XM_015287475
- XM_015287740
- XM_015287741
- XM_015287742
- XM_015287743
- XM_015288827
- XM_015289203
- XM_015289542
- XM_015289543
- XM_015289544
- XM_015289545
- XM_015289547
- XM_015289557
- XM_015289558
- XM_015289564
- XM_015289942
- XM_015293738
- XM_015293739
- XM_015294102
- XM_015294103
- XM_015294105
- XM_015295215
- XM_015295220
- XM_015296726
- XM_015297663
- XM_015298224
- XM_015299045
- XM_015299047
- XM_015299470
- XM_415178
- XM_418290
- XM_418493
- XM_418948
- XM_420878
- XM_421969
- XM_425704
